Organism: Rattus norvegicus
Source: Enrichr library MoTrPAC 2023
Set type: genes responding to endurance training in rat tissues
Resource: https://motrpac-data.org/

Up-regulated or higher (77):
2610318N02Rikl, AABR07000411.1, AABR07028446.1, AABR07034739.2, AABR07044001.4, AABR07049918.1, AABR07055864.2, AABR07070456.1, AABR07071898.1, AC096301.1, AC103090.1, AC114343.1, AC133316.1, Adamts3, Anxa8, Bend5, C1qb, Ccdc162, Ccr3, Ccr9, Cd19, Cep170, Cpa6, Cracr2b, Eqtn,
F10, Faim2, Fam50a, Fcrlb, Frmpd1, Gpnmb, Gpr84, Grem1, Hist1h2af, Hmgb1l2, Hmox1, Hsd17b14, Ido1, Ighg1, Inhbc, Kera, Lta, Ly49i4, Marchf1, Mchr1, Mmp3, Ms4a6bl1, Mtus2, Npas4, Olig1,
Pak6, Pcdh9, Pde4c, Phyhip, Pla2g4e, Pla2g7, Rab15, Rps15al4, Scg5, Setd3, Shc4, Shisa2, Slc13a4, Slc2a3, Slc35f2, Slc46a2, Slc6a1, Slc7a11, Slco1a4, Slpi-ps1, Smad9, Tal2, Themis, Tigd4, Tigit,
Tub, Usp44

Down-regulated or lower (37):
- AABR07004876.1
- AABR07030351.1
- AABR07055844.1
- AABR07057150.1
- AC106663.1
- Ankrd66 (ankyrin repeat domain 66)
- Aqp1 (aquaporin 1)
- Cetn3 (centrin 3)
- Cfap52 (cilia and flagella associated protein 52)
- Cited2 (Cbp/p300 interacting transactivator with ED-rich tail 2)
- Cldn5 (claudin 5)
- Clspn (claspin)
- Dmrtc2 (DMRT-like family C2)
- Ehf (ets homologous factor)
- Exo1 (exonuclease 1)
- Gpbp1l1-ps1 (GC-rich promoter binding protein 1, pseudogene 1)
- Inpp5b (inositol polyphosphate-5-phosphatase B)
- Kcnh6 (potassium voltage-gated channel subfamily H member 6)
- Kcnk4 (potassium two pore domain channel subfamily K member 4)
- Klre1 (killer cell lectin like receptor E1)
- Klrg1 (killer cell lectin like receptor G1)
- Knl1 (kinetochore scaffold 1)
- LOC103690064
- Nup210l (nucleoporin 210-like)
- Olr1585 (olfactory receptor 1585)
- Orc1 (origin recognition complex, subunit 1)
- Rab42 (RAB42, member RAS oncogene family)
- Rsl1d1 (ribosomal L1 domain containing 1)
- Scrt1 (scratch family transcriptional repressor 1)
- Ska1 (spindle and kinetochore associated complex subunit 1)
- Slc16a8 (solute carrier family 16 member 8)
- Snip1 (Smad nuclear interacting protein 1)
- Tac4 (tachykinin precursor 4)
- Wdr62 (WD repeat domain 62)
- Zfp773-ps1 (zinc finger protein 773, pseudogene 1)
- Zfp84 (zinc finger protein 84)
- Zfp92 (ZFP92 zinc finger protein)

Gene set: T69-Brown-Adipose Male 4W
